# Splat_367, allen brain

Organism: Homo sapiens
Source: Human Reference Atlas ASCT+B tables
Organ: allen brain
References: Siletti, Kimberly et al. 2022. "Transcriptomic diversity of cell types across the adult human brain." bioRxiv. https://doi.org/10.1101/2022.10.12.511898; https://doi.org/10.1101/2022.10.12.511898

Gene markers (3):
- PRLR (prolactin receptor)
- TAC1 (tachykinin precursor 1)
- TCF7L2 (transcription factor 7 like 2)

Located in: midbrain (mesencephalon)
